ubiquitin-modified protein reader activity
Gallus gallus, Gene Ontology annotations

A molecular adaptor recognizes and binds a target protein containing a ubiquitination modification and brings the target protein into contact with another protein to allow those proteins to function in a coordinated way.

Identifier: GO:0140036
Synonyms: ubiquitin-dependent protein binding
Parent terms: is a ubiquitin-like protein reader activity
Child terms with annotated genes: ubiquitin-modified histone reader activity (4)
Aspect: molecular function
Evidence codes: IBA biological aspect of ancestor; IEA electronic annotation

Genes annotated directly (3):
- ANKRD13A (ankyrin repeat domain 13A): enables, IBA; IEA
- ANKRD13B (ankyrin repeat domain 13B): enables, IBA; IEA
- ANKRD13D (ankyrin repeat domain 13D): enables, IBA; IEA

Genes annotated directly: enables, IEA (7):
- PEX1 (peroxisomal biogenesis factor 1)
- HGS (hepatocyte growth factor-regulated tyrosine kinase substrate)
- SQSTM1 (sequestosome 1)
- RIOK3 (RIO kinase 3)
- DNAJB2 (DnaJ heat shock protein family (Hsp40) member B2)
- FAN1 (FANCD2/FANCI-associated nuclease 1)
- PEX6 (peroxisomal biogenesis factor 6)

Further genes annotated to more specific terms (4):
- UIMC1 (ubiquitin interaction motif containing 1)
- RNF169 (ring finger protein 169)
- TP53BP1 (tumor protein p53 binding protein 1)
- JARID2 (jumonji and AT-rich interaction domain containing 2)
